SULT1C4
Homo sapiens, miEAA, miRTarBase mature

microRNAs (10):
hsa-miR-130b-5p, hsa-miR-30a-3p, hsa-miR-30d-3p, hsa-miR-30e-3p, hsa-miR-335-3p, hsa-miR-4753-3p, hsa-miR-4768-5p, hsa-miR-6809-3p, hsa-miR-6832-3p, hsa-miR-6833-3p
